Cell type: Endoderm cells, Embryonic stem cells
Species: Mus musculus
Database: singleCellBase
Subtypes: Mesendodermal
Papers: Single-cell RNA-seq analysis of Mesp1-induced skeletal myogenic development
Tissue: Embryonic stem cells

Markers, PMID 31590918 (4):
- Gsc (goosecoid homeobox)
- Eomes (eomesodermin)
- mesoderm factors T
- Foxa2 (forkhead box A2)
